Organism: Danio rerio
Source: Gene Ontology annotations
Aspect: biological process
Evidence codes: IBA biological aspect of ancestor; IEA electronic annotation

Genes annotated directly (3):
- cdc45 (CDC45 cell division cycle 45 homolog (S. cerevisiae)): involved in, IEA; IBA
- mcm2 (minichromosome maintenance complex component 2): involved in, IEA
- mcm3 (minichromosome maintenance complex component 3): involved in, IEA

Genes annotated directly: involved in, IBA (5):
orc3 pola2 topbp1 orc1 noc3l

Further genes annotated to more specific terms (1):
- pola1 (polymerase (DNA directed), alpha 1)

GO term: DNA replication initiation
The process in which DNA-dependent DNA replication is started; it begins when specific sequences, known as origins of replication, are recognized and bound by the origin recognition complex, followed by DNA unwinding.
Identifier: GO:0006270
Synonyms: DNA-dependent DNA replication initiation
Parent terms: is a DNA metabolic process; part of DNA-templated DNA replication
Child terms with annotated genes: cell cycle DNA replication initiation (3)
